microRNA set: GGGCUAA
Species: Homo sapiens
Database: miEAA, miRBase Seed family mature

microRNAs (1):
hsa-miR-664b-5p
